Gene set: hypophosphatemia
Species: Homo sapiens
Database: Harmonizome dataset HPO Gene-Disease Associations
Link: http://compbio.charite.de/hpoweb/showterm?id=HP:0002148
Set type: phenotype
Association: gene-phenotype associations by mapping disease genes to disease phenotypes
Measurement: association by data aggregation

Genes (31):
- HRAS (HRas proto-oncogene, GTPase)
- SUCLG1 (succinate-CoA ligase GDP/ADP-forming subunit alpha)
- CYP27B1 (cytochrome P450 family 27 subfamily B member 1)
- SLC34A3 (solute carrier family 34 member 3)
- SNX10 (sorting nexin 10)
- ALDOB (aldolase, fructose-bisphosphate B)
- FAM20C (FAM20C golgi associated secretory pathway kinase)
- CTNS (cystinosin, lysosomal cystine transporter)
- ENPP1 (ectonucleotide pyrophosphatase/phosphodiesterase 1)
- TNFSF11 (TNF superfamily member 11)
- INPPL1 (inositol polyphosphate phosphatase like 1)
- FGF23 (fibroblast growth factor 23)
- ABCC6 (ATP binding cassette subfamily C member 6)
- DMP1 (dentin matrix acidic phosphoprotein 1)
- FAM111A (FAM111 trypsin like peptidase A)
- FAH (fumarylacetoacetate hydrolase)
- CLCN7 (Cl-/H+ antiporter 7)
- KRAS (KRas proto-oncogene, GTPase)
- OCRL (OCRL inositol polyphosphate-5-phosphatase)
- VDR (vitamin D receptor)
- GNAS (GNAS complex locus)
- CLCN5 (Cl-/H+ antiporter 5)
- CASR (calcium sensing receptor)
- COL4A3 (collagen type IV alpha 3 chain)
- PHEX (phosphate regulating endopeptidase X-linked)
- PTH1R (parathyroid hormone 1 receptor)
- SLC34A1 (solute carrier family 34 member 1)
- SLC2A2 (solute carrier family 2 member 2)
- TCIRG1 (T cell immune regulator 1, ATPase H+ transporting V0 subunit a3)
- NHERF1 (NHERF family PDZ scaffold protein 1)
- CYP2R1 (cytochrome P450 family 2 subfamily R member 1)
